kidney cortex atrophy
Mus musculus (genes given as human orthologs), Harmonizome dataset MPO Gene-Phenotype Associations

Link: http://www.informatics.jax.org/searches/Phat.cgi?id=MP:0011423
Set type: phenotype
Association: gene-phenotype associations from phenotyping studies of knockout mice
Measurement: association by various assays depending on phenotype

Genes (14):
- SLC3A1 (solute carrier family 3 member 1)
- AGT (angiotensinogen)
- GLIS2 (GLIS family zinc finger 2)
- PTGIS (prostaglandin I2 synthase)
- ADAMTS1 (ADAM metallopeptidase with thrombospondin type 1 motif 1)
- ACE (angiotensin I converting enzyme)
- GPC3 (glypican 3)
- PTGS2 (prostaglandin-endoperoxide synthase 2)
- SLC2A9 (solute carrier family 2 member 9)
- REN (renin)
- LGMN (legumain)
- C1GALT1 (core 1 synthase, glycoprotein-N-acetylgalactosamine 3-beta-galactosyltransferase 1)
- MXI1 (MAX interactor 1, dimerization protein)
- APRT (adenine phosphoribosyltransferase)
